TAO kinase 1 (TAOK1)
Therapeutic Target Database, literature-reported target

Gene: TAOK1
Synonyms: hTAOK1; hKFC-B; Thousand and one amino acid protein kinase 1; TAOK1; Serine/threonine-protein kinase TAO1; Prostate-derived sterile 20-like kinase 2; Prostate-derived STE20-like kinase 2; PSK2; PSK-2; MARKK; MARK Kinase; MAP3K16; Kinase from chicken homolog B; KIAA1361
EC number: EC 2.7.11.1
Function: Serine/threonine-protein kinase involved in various processes such as p38/MAPK14 stress-activated MAPK cascade, DNA damage response and regulation of cytoskeleton stability. Phosphorylates MAP2K3, MAP2K6 and MARK2. Acts as an activator of the p38/MAPK14 stress-activated MAPK cascade by mediating phosphorylation and subsequent activation of the upstream MAP2K3 and MAP2K6 kinases. Involved in G-protein coupled receptor signaling to p38/MAPK14. In response to DNA damage, involved in the G2/M transition DNA damage checkpoint by activating the p38/MAPK14 stress-activated MAPK cascade, probably by mediating phosphorylation of MAP2K3 and MAP2K6. Acts as a regulator of cytoskeleton stability by phosphorylating 'Thr-208' of MARK2, leading to activate MARK2 kinase activity and subsequent phosphorylation and detachment of MAPT/TAU from microtubules. Also acts as a regulator of apoptosis: regulates apoptotic morphological changes, including cell contraction, membrane blebbing and apoptotic bodies formation via activation of the MAPK8/JNK cascade.

Drugs by highest clinical status
Investigative: PMID20873740C18 (inhibitor)
